Term: T-lymphocyte
Species: Mus musculus
Database: TISSUES (Jensen lab), knowledge channel; confidence from 1 to 5
Description: Any of several lymphocytes (as a helper T cell) that differentiate in the thymus, possess highly specific cell-surface antigen receptors, and include some that control the initiation or suppression of cell-mediated and humoral immunity (as by the regulation of T and B cell maturation and proliferation) and others that lyse antigen-bearing cells.
Identifier: BTO:0000782
Parent terms: is a lymphocyte
Child terms with annotated genes: cytotoxic T-lymphocyte (3); pre-T-lymphocyte (19)
Aspect: BrendaTissueOBO

Genes annotated directly: confidence 4, UniProtKB-RC (28):
- Penk (preproenkephalin)
- Fyn (Fyn proto-oncogene, Src family tyrosine kinase)
- Mtcp1 (mature T cell proliferation 1)
- Naa10 (N(alpha)-acetyltransferase 10, NatA catalytic subunit)
- Map2k2 (mitogen-activated protein kinase kinase 2)
- Ube4b (ubiquitination factor E4B)
- Pcna (proliferating cell nuclear antigen)
- Cd5 (CD5 antigen)
- Tnfsf9 (tumor necrosis factor (ligand) superfamily, member 9)
- Stam (signal transducing adaptor molecule (SH3 domain and ITAM motif) 1)
- Gzmg (granzyme G)
- Lsp1 (lymphocyte specific 1)
- Ppp2r5c (protein phosphatase 2, regulatory subunit B', gamma)
- Ptprc (protein tyrosine phosphatase receptor type C)
- Tnfsf8 (tumor necrosis factor (ligand) superfamily, member 8)
- Rfxank (regulatory factor X-associated ankyrin-containing protein)
- Mapk9 (mitogen-activated protein kinase 9)
- Fcamr (Fc receptor, IgA, IgM, high affinity)
- Ikbkg (inhibitor of kappaB kinase gamma)
- Mapk8 (mitogen-activated protein kinase 8)
- Bid (BH3 interacting domain death agonist)
- Pnliprp2 (pancreatic lipase-related protein 2)
- Il9r (interleukin 9 receptor)
- Pick1 (protein interacting with C kinase 1)
- Nampt (nicotinamide phosphoribosyltransferase)
- Skap2 (src family associated phosphoprotein 2)
- Map2k1 (mitogen-activated protein kinase kinase 1)
- Cysltr1 (cysteinyl leukotriene receptor 1)

Further genes annotated to more specific terms (22):
- A3galt2 (alpha 1,3-galactosyltransferase 2)
- Alyref (Aly/REF export factor)
- Ccr10 (C-C motif chemokine receptor 10)
- Cd6 (CD6 antigen)
- Fgl2 (fibrinogen-like protein 2)
- Gimap5 (GTPase, IMAP family member 5)
- Gpr65 (G-protein coupled receptor 65)
- Grb2 (growth factor receptor bound protein 2)
- Gzme (granzyme E)
- Gzmf (granzyme F)
- Hcls1 (hematopoietic cell specific Lyn substrate 1)
- Itk (IL2 inducible T cell kinase)
- Lat (linker for activation of T cells)
- Plcg1 (phospholipase C, gamma 1)
- Psmb8 (proteasome (prosome, macropain) subunit, beta type 8 (large multifunctional peptidase 7))
- Tespa1 (thymocyte expressed, positive selection associated 1)
- Tgtp1 (T cell specific GTPase 1)
- Tgtp2 (T cell specific GTPase 2)
- Themis (thymocyte selection associated)
- Traip (TRAF-interacting protein)
- Txnrd2 (thioredoxin reductase 2)
- Wdr12 (WD repeat domain 12)
